microRNA set: AGUUGGG
Species: Homo sapiens
Database: miEAA, miRBase Seed family mature

microRNAs (1):
- hsa-miR-4259
